Lipid Metabolic Process (GO:0006629)
Homo sapiens, Enrichr library GO Biological Process 2026

Set type: genes annotated to a Gene Ontology biological process
Resource: http://www.geneontology.org/

Genes (268):
AASDH, ABCA2, ABCB11, ABCB4, ABHD11, ABHD15, ACAD8, ACADL, ACADSB, ACAT2, ACBD4, ACBD5, ACBD7, ACER1, ACLY, ACOT11, ACOX1, ACP6, ACSBG2, ACSF2, ACSF3, ACSL1, ACSL3, ACSL4, ACSS2,
AGMO, AGPAT1, AGPAT2, AGPS, AKR1C2, AKR1C3, AKR1C4, ALDH3B1, ALDH3B2, ALKBH7, ALOX12, ALOX12B, ALOX15, ALOX15B, ALOXE3, ANGPTL3, ANGPTL8, AOAH, APOA4, APOBEC1, APOC1, APOC4, APOD, APOF, APOL2,
APOL4, APOL5, ATP5F1A, AWAT1, AWAT2, B4GALT1, B4GALT4, BAAT, BCKDK, BTN2A1, C19orf12, CD36, CEL, CEPT1, CERKL, CH25H, CHKA, CHPT1, CIDEA, CLN8, CLPS, CLU, CPNE1, CPNE7, CPT1A,
CPT1B, CPT1C, CROT, CYP17A1, CYP1A1, CYP1B1, CYP21A2, CYP2A6, CYP2B6, CYP2C19, CYP2C8, CYP2C9, CYP2D6, CYP2E1, CYP2J2, CYP2U1, CYP2W1, CYP3A4, CYP3A43, CYP3A5, CYP3A7, CYP4A11, CYP4B1, CYP4F11, CYP4F12,
DBI, DECR2, DGAT2L6, DGKA, DGKB, DGKE, DGKG, DGKQ, DGKZ, DHRS4, ECHDC3, ENPP6, FA2H, FABP5, FABP6, FADS1, FADS2, FADS3, FADS6, FAM135A, FAM135B, FASN, G6PD, GAL3ST1, GDE1,
GGPS1, GGT1, GGT5, GPAT4, GPX4, GPX5, HACL1, HMGCL, HMGCS1, HSD17B10, HSPG2, JMJD1C, LCAT, LDLR, LEP, LGALS13, LIPE, LIPF, LIPG, LIPH, LIPI, LIPJ, LIPK, LIPM, LIPN,
LIPT1, LPA, LPCAT3, LPCAT4, LPIN2, LPL, LRP1, LRP2, LRP8, MBOAT1, MBOAT2, MBOAT4, MBOAT7, MECR, MGLL, MGST2, MGST3, MLXIPL, MSMO1, MTLN, MTTP, NAAA, NCEH1, NME1, NR1I2,
OCRL, OLAH, OMA1, PAFAH1B2, PAFAH1B3, PAFAH2, PCCA, PCCB, PDE3A, PER2, PHYH, PIP4P1, PITPNA, PITPNB, PLA1A, PLA2G15, PLA2G1B, PLA2G2A, PLA2G2D, PLA2G2E, PLA2G3, PLA2G4C, PLA2G5, PLAA, PLAAT3,
PLAAT4, PLB1, PLCB2, PLCD1, PLIN1, PLPP1, PLPP2, PLPP3, PLPP4, PLPP5, PLPP6, PLPPR1, PLPPR2, PLPPR3, PLPPR4, PLPPR5, PLTP, PM20D1, PNLIP, PNPLA8, PORCN, PPARA, PPARD, PPARG, PPT1,
PRKAA1, PRKAA2, PTGES2, RBP3, RDH16, RDH5, RICTOR, SERINC1, SGPL1, SIRT2, SLC16A11, SLC22A24, SLC27A4, SMPDL3B, SPTLC1, SREBF1, SREBF2, STARD3, SULT1E1, SULT2A1, SULT2B1, TECR, TECRL, TEX2, THEM4,
THRSP, TIPE3, TMEM43, TMEM86B, TPP1, TPRA1, TSPO, TTPA, UCP3, UGT1A1, UGT1A7, UGT1A8, UGT2B15, UGT2B17, UGT2B28, UGT2B7, ZNF202, ZNF670
